Organism: Homo sapiens
Source: Gene Ontology annotations
Aspect: biological process
Evidence codes: IBA biological aspect of ancestor; IEA electronic annotation; IMP mutant phenotype; ISS sequence or structural similarity; TAS traceable author statement

Genes annotated directly (3):
- RTEL1 (regulator of telomere elongation helicase 1): involved in, TAS PMID:24115439; IMP PMID:25620558; ISS (happens during cell cycle); IBA; 2 more
- TERF2 (telomeric repeat binding factor 2): involved in, IMP (part of negative regulation of telomere maintenance via recombination) PMID:15507207; TAS PMID:19581589
- XRCC5 (X-ray repair cross complementing 5): involved in, IMP PMID:19581589

GO term: negative regulation of t-circle formation
Any process that stops, prevents or reduces the frequency, rate or extent of t-circle formation.
Identifier: GO:1904430
Synonyms: down regulation of t-circle formation; down regulation of telomeric circle formation; down-regulation of t-circle formation; down-regulation of telomeric circle formation; downregulation of t-circle formation; downregulation of telomeric circle formation
Parent terms: is a negative regulation of DNA metabolic process; is a negative regulation of cellular component organization; is a regulation of t-circle formation
Regulates: negatively regulates t-circle formation
